Relations of Homo sapiens FCGR2C in curated interaction databases, through Pathway Commons

FCGR2C interacts with CRK (IntAct) [PMID 17474147]; CRP (IntAct) [PMID 17785206]; FCGR2A (IntAct/BioGRID) [PMID 26186194, 28514442, 33961781]; FYN (IntAct) [PMID 17474147]; GRB2 (IntAct) [PMID 17474147]; ITGA4 (BioGRID) [PMID 22623428]; NCK1 (IntAct) [PMID 17474147]; PLCG1 (IntAct) [PMID 17474147]; SRC (IntAct) [PMID 17474147].